# negative regulation of transcription by RNA polymerase III

Organism: Drosophila melanogaster
Source: Gene Ontology annotations
Aspect: biological process
Evidence codes: IBA biological aspect of ancestor; IEA electronic annotation; IMP mutant phenotype

Any process that stops, prevents, or reduces the frequency, rate or extent of transcription mediated by RNA polymerase III.

Genes annotated directly (2):
- gcl (germ cell-less): involved in, IMP PMID:12361572
- Maf1 (Maf1): involved in, IMP PMID:22228302; IMP PMID:29186112; IEA; IBA

Identifier: GO:0016480
Synonyms: down regulation of transcription from RNA polymerase III promoter; down-regulation of transcription from RNA polymerase III promoter; downregulation of transcription from RNA polymerase III promoter; negative regulation of transcription from Pol III promoter; negative regulation of transcription from RNA polymerase III promoter
Parent terms: is a regulation of transcription by RNA polymerase III; is a negative regulation of DNA-templated transcription
Regulates: negatively regulates transcription by RNA polymerase III
